Organism: Homo sapiens
Source: ChEA3 tissue library, innate immunity
Content: genes co-expressed with the factor in samples of this tissue

Co-expressed genes (300):
OR10V3P, ARIH2OS, AC016582.2, RP11-536C10.12, ACSM6, GOLGA8F, SMPD4P1, CTC-308K20.3, CPLX4, PATL2, RPL7P6, RPL7AP4, AZGP1, ASIC4, AL022578.1, RPS18P6, GOLGA8G, RPS3P7, RP11-218F4.2, RP1-278E11.3, OR7A5, DUXAP7, RPS26P3, AC096921.2, RP11-294C11.5,
AC004980.10, UBA52P6, IGHV1-18, TAS2R50, AC114812.9, RP11-115M14.1, BUD13P1, RP11-162I7.2, RP11-320P11.1, ACNATP, OR5C1, RP11-662B19.1, RP11-712B9.5, ZNF415P1, RP11-252A24.8, UNGP3, RP11-78F17.3, ATP6V0CP3, BRI3P1, CTD-2290P7.1, RP11-362I1.2, MED28P7, CH17-39B16.5, RP11-68I18.2, RPL36AP26,
SLC38A8, RP11-1H15.1, IGLV2-14, DEFB108B, TRIM80P, ZNF300P1, SLC13A4, RP11-335F8.2, RP11-727A23.8, RP11-732A19.1, EIF4BP5, TMC1, CCDC33, RP11-388G3.1, HMGN2P19, AC017035.2, RP11-113A11.1, SNX29P2, MSMP, AC011933.2, CTD-2158P22.1, RP11-290L7.5, KLHL14, RP11-754I20.3, TOMM20P4,
SLC6A11, KIF19, LMO7DN, ZNF98, SPDYE17, LDLRAD1, ZNF461, ADH7, IGHV5-78, HNRNPA3P7, PRORY, CICP7, WDR87, RP13-488H8.1, HMGN2P20, MRPS18AP1, KRT17P5, ZBED8L, RPSAP21, ARSL, CCT7P1, RPL21P129, AC073465.3, CTD-2102P23.1, RP11-429P3.2,
WI2-89927D4.1, USP9YP4, LGALS9DP, AL137860.1, ABCA17P, CSNK1G2P1, GTF2IP14, NANOGNB, FXYD7, C1QTNF2, ZNF875, ALKAL2, C14orf93, RP11-7G12.1, HMGB3P20, RP11-266K4.1, BNIP3P37, IGHV1-69, ADAM1B, RBM22P4, AC139085.2, AC016142.1, AC104981.1, AL133335.1, HNRNPA3P15,
UGT2B4, ST13P4, DNAAF6, ZNF880, CNGA3, RP11-98J23.2, AC007163.1, RP11-763B22.3, RP11-193E15.4, SLC25A24P1, RPS4XP16, RP11-122G18.7, SLC6A20, CH17-39B16.1, RPSAP39, RP11-796G6.1, EPHX4, CLCN3P1, AC096582.9, RPS10P16, BMS1P22, ZCWPW1, IGLL5, RPS3AP39, PRR5-ARHGAP8,
FAM90A2P, TRPC3, RP11-592N21.1, FBLN7, ACKR2, RP11-638I8.1, RP11-146N23.1, RP11-460E7.8, PPIAP29, ANKRD7, SLC36A3, ZG16, NRL, RP11-389O22.5, TPTE2P6, RP11-183G22.1, RPS4XP13, SUMO1P4, ARHGAP24, RP11-118H4.1, RP3-340H11.2, RPL23AP57, ADARB2, ODAD2, RAD51L3-RFFL,
EEF1A1P42, TMEM38A, PRELID2, ST13P6, RP11-407P2.1, TMPRSS11B, POM121L7P, CENPQ, RP11-460G11.2, EDC3, SLC25A1P5, RPSAP54, SNTG2, RPL7P1, YTHDF2P1, VSX1, MCEE, ZNF385B, RRP9, C10orf95, NEIL1, CXCR5, RP4-612B18.1, AC005176.2, TTC16,
PSAPL1, BOLA2P2, PPIAL4C, MITD1, UIMC1, OLAH, RAD18, EPS15P1, USP44, RP11-544A12.5, AC109829.2, CDC42P1, RPL3P1, TEX35, RP11-260N14.1, SETP3, SPIN2A, RPL7P9, RP11-792A8.3, CYP2B7P, RPS6P25, FDPSP6, NBPF2P, RBM44, PRRG2,
FAM185BP, TNS4, FAM153A, RPSAP12, FGF10, RP11-1094M14.8, ABCB4, IGLJ3, SLC16A12, ZNF701, ZSWIM9, DPY19L1P1, IGFL2, KRT17P7, TMEM233, ANKUB1, IGLC1, MYO18A, RP11-531F16.3, RP11-291L19.1, MTRNR2L13, RPL12P8, PAX5, TM4SF18, CTA-351J1.1,
DNAH11, PLA2G6, AC015922.5, AKNAD1, RP11-515E23.1, FGFR2, LGALS9B, DNAI2, RP11-111F16.2, RP11-804M7.1, PRKCZ, SLC25A22, PNPLA5, PPIAL4E, CDX2, ATP2C2, GUSBP2, ST13P19, MRLN, ALOX12P2, UBOX5, CAPN13, ZKSCAN3, KRT72, ZNF749,
ATP8A2P3, GGNBP1, FAM178B, SHPRH, OR7E47P, DPY19L2P3, PHF7, SLC38A3, AL360294.1, ADAM3A, SLC39A4, CASTOR1, RBPMS, PCSK4, NMUR1, CYP4A11, RP11-244E17.1, RP11-477G18.1, RP11-564A8.4, RP11-65E22.2, CD300LD, RAET1K, NDUFAF7, TMEM105, ZIK1

Transcription factor: RORC (RAR related orphan receptor C)
